# ZNF793 (zinc finger protein 793)

Organism: Homo sapiens
Source: ChEA3 tissue library, upper GI
Content: genes co-expressed with the factor in samples of this tissue

Co-expressed genes (300):
RP11-234B24.5, CTC-559E9.2, RP5-824H1.1, SUMO1P4, RP11-629B11.4, RP11-390F4.2, PHB1P18, RP11-391L3.5, RAB6C-AS1, OR6K1P, RASGEF1B, FAM197Y3, FAM169A, FAM197Y7, TEX9, RPSAP13, RP11-307E17.11, RP11-462L8.2, L1TD1, CCDC122, HNRNPA1P40, USP32P1, SPATA6L, ST13P6, RP11-749H20.3,
TCAF2, FAM228B, IGHVII-30-43, FCRL5, SPIN2A, C12orf60, PBOV1, ZNF493, RP11-1012A1.4, KLRD1, RPS4XP10, HLA-DQA1, CFAP69, RILPL1, FBXO15, GPR137C, GNRHR2, MCF2L2, CHST12, CLN3, PARP15, PCDHA4, WDPCP, TTC7B, RPS19,
FSIP2, TMEM212, ASB3, PLEKHG2, ZNF713, SEC14L6, RPS6KA5, RP11-402K9.1, TMEM45A, ZNF543, CCDC144A, TRIM72, INTU, CCDC169, ZKSCAN3, MAB21L3, ZC3H11D, CCDC32, CLN5, ACBD7, LINC02898, RP11-389O22.4, REL, ZNF37A, SUPT20HL2,
CYP46A1, RP11-580J4.1, TCL1B, C2CD3, SLC35E3, MMS22L, RPS2P45, SHISA9, OPHN1, MIPOL1, RP11-846F4.6, ASTN2, FGF10, KYNU, RPAP2, CA5A, NOPCHAP1, ADAM32, PROSER3, IGFL4, SPTLC3, CFAP54, BTN3A2, RCC2P3, ORAI2,
MAP3K7CL, KPNA5, RPL18P13, FRK, MYO15A, RPL7P12, THSD1, RPS4XP13, TPTEP1, KRT18P35, ZRSR2, ZNF471, KRTAP4-11, RP11-252C24.2, ZNF445, CDKL5, NANOG, IGHVII-23-1, L2HGDH, EIF4E, C15orf40, SCLY, TPH2, ZNF774, NEDD4,
ZNF532, KBTBD6, DDHD1, ACSM2A, AC097713.5, CYSLTR1, CPT1C, IGLJCOR18, FAM241A, TRAPPC3L, KCNA7, ARHGAP28, ADAMTSL3, OR5AM1P, ACOT11, XRCC2, CTC-499B15.1, RP4-552O12.1, MX2, RP11-570J4.2, SZT2, DRP2, MOSPD2, SRD5A1, AFF3,
RPL15P21, C2orf81, RPS11P6, TMEM192, OR13C5, ADGRD2, RP11-44M6.3, KLRK1, LRRC7, HINFP, AMPH, AP002962.1, SPP2, CT45A8, ODF2L, SYT12, FAM9B, ZNF37BP, KIAA1328, LCLAT1, CCDC197, ZNF785, RP11-402G3.6, HTN1, SSX8P,
SAG, CACNB4, ZNF843, MARK2P11, ZNF224, GLRX, SSMEM1, ITK, RP11-222O23.1, CACNA1A, GYG2P1, RPL23AP56, MPV17L, SNX22, AP1M1, DPRXP6, ZNF490, RP11-294C11.7, DNAL1, TBC1D8B, RP1-95L4.3, GABRA6, GRAMD4P3, C4orf33, ZNF382,
RP11-339D20.1, KCNE4, RP11-453O22.1, ORC4, MTCO3P28, ORC6, RP13-130D24.1, CUL4AP1, OR4G3P, RP11-451J24.1, RP11-192C21.3, FAM221A, ATP9B, XAF1, PRR30, SPINK9, CTD-3105H18.5, YIPF4, MRPL42, RP11-627K11.1, AC131056.6, ACSL6, ZNF506, OR2L9P, MRPS15P1,
PCCB, NAV3, FBXL18, EMX2, TM2D3, ZNF891, HCAR1, KCNV1, DENND6B, ZNF280D, RP11-274M17.1, MSANTD2P1, PDE8B, LRRC69, TRIM51FP, CRYBB2P1, MTCO2P9, RP11-126M14.1, HNRNPA1P54, METTL21A, SNRPBP1, CT476828.21, CT476828.5, RP3-357I16.1, NFX1,
REXO1L1P, GOLGA8G, IDO2, CYP4F9P, TNFRSF9, SSTR2, PHYHD1, CCDC144BP, ZNF225, ZSCAN30, OPRD1, ZBTB8B, TRIM73, UNC13C, ABRAXAS1, SAGE1, C5AR2, SLC25A48, RP11-1E11.1, TRIM69, TCERG1L, SLC1A6, FTLP4, RP11-286N22.8, AL136097.1,
LAX1, OR4U1P, DOCK8-AS1, TFPI, MRPS23, TOGARAM2, RP3-435K13.1, LPAL2, PEAK1, MTND2P19, TMC2, COL19A1, RP11-96J15.1, GOLGA8EP, OR8K2P, RP11-111M22.2, DAPK2, RP6-14C6.3, ZNF480, ZNF169, ADGRE2, UPB1, NRBF2P2, HERC2P8, GDPGP1
